Organism: Homo sapiens
Source: Harmonizome dataset GO Biological Process Annotations 2023
Set type: biological process
Association: gene-biological process associations from curated gene annotations
Measurement: association by literature curation

Genes (36):
- SLC6A9 (solute carrier family 6 member 9)
- SLC36A2 (solute carrier family 36 member 2)
- SLC43A1 (solute carrier family 43 member 1)
- SLC7A8 (solute carrier family 7 member 8)
- SLC6A20 (solute carrier family 6 member 20)
- SLC1A4 (solute carrier family 1 member 4)
- SLC6A18 (solute carrier family 6 member 18)
- SLC6A6 (solute carrier family 6 member 6)
- SLC1A5 (solute carrier family 1 member 5)
- SLC3A2 (solute carrier family 3 member 2)
- LLGL2 (LLGL scribble cell polarity complex component 2)
- SLC36A1 (solute carrier family 36 member 1)
- SLC32A1 (solute carrier family 32 member 1)
- SLC6A14 (solute carrier family 6 member 14)
- SLC36A3 (solute carrier family 36 member 3)
- SLC7A7 (solute carrier family 7 member 7)
- CTNS (cystinosin, lysosomal cystine transporter)
- SLC38A1 (solute carrier family 38 member 1)
- SLC1A1 (solute carrier family 1 member 1)
- SLC43A2 (solute carrier family 43 member 2)
- SLC38A6 (solute carrier family 38 member 6)
- SLC7A11 (solute carrier family 7 member 11)
- SLC38A3 (solute carrier family 38 member 3)
- SLC38A7 (solute carrier family 38 member 7)
- SLC38A5 (solute carrier family 38 member 5)
- SLC7A6 (solute carrier family 7 member 6)
- SLC7A5 (solute carrier family 7 member 5)
- SLC7A10 (solute carrier family 7 member 10)
- SLC36A4 (solute carrier family 36 member 4)
- SLC6A7 (solute carrier family 6 member 7)
- SLC6A17 (solute carrier family 6 member 17)
- SLC38A2 (solute carrier family 38 member 2)
- SLC6A15 (solute carrier family 6 member 15)
- SLC38A4 (solute carrier family 38 member 4)
- SLC7A9 (solute carrier family 7 member 9)
- SLC38A9 (solute carrier family 38 member 9)

Set: neutral amino acid transport
The directed movement of neutral amino acids, amino acids with no net charge, into, out of or within a cell, or between cells, by means of some agent such as a transporter or pore. (Gene Ontology, GO_0015804)
Link: http://amigo.geneontology.org/amigo/term/GO_0015804
